Organism: Homo sapiens
Source: miEAA, miRTarBase mature

microRNAs (84):
- hsa-miR-106a-3p
- hsa-miR-122-5p
- hsa-miR-1225-3p
- hsa-miR-1233-3p
- hsa-miR-1247-3p
- hsa-miR-1266-5p
- hsa-miR-1285-3p
- hsa-miR-130a-3p
- hsa-miR-130b-3p
- hsa-miR-183-5p
- hsa-miR-196a-3p
- hsa-miR-2276-5p
- hsa-miR-301a-3p
- hsa-miR-301b-3p
- hsa-miR-302b-5p
- hsa-miR-302d-5p
- hsa-miR-3121-3p
- hsa-miR-3135b
- hsa-miR-3148
- hsa-miR-3187-5p
- hsa-miR-3197
- hsa-miR-34b-3p
- hsa-miR-3614-5p
- hsa-miR-3652
- hsa-miR-3655
- hsa-miR-3664-3p
- hsa-miR-3666
- hsa-miR-3929
- hsa-miR-3940-3p
- hsa-miR-4252
- hsa-miR-4295
- hsa-miR-4430
- hsa-miR-4432
- hsa-miR-4433a-3p
- hsa-miR-4469
- hsa-miR-4478
- hsa-miR-4518
- hsa-miR-451b
- hsa-miR-4537
- hsa-miR-454-3p
- hsa-miR-4649-3p
- hsa-miR-4668-3p
- hsa-miR-4695-3p
- hsa-miR-4695-5p
- hsa-miR-4696
- hsa-miR-4722-5p
- hsa-miR-4746-3p
- hsa-miR-4768-3p
- hsa-miR-4793-3p
- hsa-miR-485-5p
- hsa-miR-500b-3p
- hsa-miR-504-3p
- hsa-miR-508-5p
- hsa-miR-510-3p
- hsa-miR-510-5p
- hsa-miR-512-5p
- hsa-miR-5189-5p
- hsa-miR-5197-5p
- hsa-miR-526b-5p
- hsa-miR-548c-3p
- hsa-miR-564
- hsa-miR-5690
- hsa-miR-580-3p
- hsa-miR-612
- hsa-miR-642a-5p
- hsa-miR-6500-3p
- hsa-miR-6501-3p
- hsa-miR-6512-3p
- hsa-miR-661
- hsa-miR-665
- hsa-miR-6720-5p
- hsa-miR-6787-3p
- hsa-miR-6807-5p
- hsa-miR-6812-3p
- hsa-miR-6849-3p
- hsa-miR-6860
- hsa-miR-6879-3p
- hsa-miR-6884-5p
- hsa-miR-6892-3p
- hsa-miR-7160-5p
- hsa-miR-766-3p
- hsa-miR-7703
- hsa-miR-873-5p
- hsa-miR-939-3p

microRNA set: GPR75
